# PD234006

Organism: Homo sapiens
Source: Probes & Drugs

Targets (6):
- FTL (ferritin light chain): biochemical pActivity 4.5
- HTT (huntingtin): biochemical pActivity 4.45
- KMT2A (lysine methyltransferase 2A): biochemical pActivity 4.4
- MAPT (microtubule associated protein tau): biochemical pActivity 4.5
- NPSR1 (neuropeptide S receptor 1): biochemical pActivity 5.5
- RORC (RAR related orphan receptor C): biochemical pActivity 4.45
